MRPL12 (Homo sapiens): relations recorded in curated interaction databases

MRPL12 interacts with AARS2 (BioGRID) [PMID 34079125]; ACAD9 (BioGRID) [PMID 32877691]; ACOX1 (BioGRID) [PMID 22939629]; ACSF2 (IntAct/BioGRID) [PMID 28514442, 33961781]; ACTC1 (BioGRID) [PMID 30890647]; ADARB1 (BioGRID) [PMID 32433965]; ADRB2 (BioGRID) [PMID 23798571]; AFF1 (IntAct/BioGRID) [PMID 30021884]; AK2 (BioGRID) [PMID 22939629]; ANXA5 (IntAct/BioGRID) [PMID 27173435]; ATAD3A (IntAct) [PMID 22453275]; AUH (BioGRID) [PMID 32877691]; AURKAIP1 (IntAct/BioGRID) [PMID 29568061, 32737313]; BAP1 (BioGRID) [PMID 35446349]; BCKDK (IntAct/BioGRID) [PMID 28514442, 33961781]; BTRC (BioGRID) [PMID 25900982]; C1QBP (BioGRID) [PMID 22904065, 32877691]; C1orf122 (IntAct/BioGRID) [PMID 28514442, 33961781]; C8orf82 (BioGRID) [PMID 32877691]; CALM1 (BioGRID) [PMID 35271311]; CALM2 (BioGRID) [PMID 35271311]; CALM3 (BioGRID) [PMID 35271311]; CAND1 (IntAct/BioGRID) [PMID 21145461]; CANX (IntAct/BioGRID) [PMID 29568061]; CBX3 (IntAct/BioGRID) [PMID 32296183].
MRPL12 interacts with CCDC65 (IntAct/BioGRID) [PMID 30021884]; CCDC90B (BioGRID) [PMID 32877691]; CD2AP (IntAct/BioGRID) [PMID 28514442, 33961781]; CDK9 (BioGRID) [PMID 26209609]; CENPJ (IntAct/BioGRID) [PMID 28514442, 33961781]; CEP131 (IntAct/BioGRID) [PMID 28514442, 33961781]; CHCHD1 (IntAct/BioGRID) [PMID 32737313, 32877691]; CLPP (IntAct/BioGRID) [PMID 28514442, 31056398, 32628020]; CMAS (BioGRID) [PMID 33961781]; CORO1A (IntAct/BioGRID) [PMID 28514442, 33961781]; COX15 (BioGRID) [PMID 32877691]; COX6A2 (IntAct/BioGRID) [PMID 21988832]; COX8A (BioGRID) [PMID 34079125]; CREB3L1 (IntAct/BioGRID) [PMID 30021884]; CS (BioGRID) [PMID 32877691, 34079125]; CUL1 (IntAct/BioGRID) [PMID 21145461]; CUL3 (IntAct/BioGRID) [PMID 21145461, 35563538]; CYLD (BioGRID) [PMID 27591049]; DAP3 (IntAct) [PMID 20186120, 32737313]; DARS2 (IntAct/BioGRID) [PMID 28514442, 33961781]; DDRGK1 (BioGRID) [PMID 32807901]; DDX28 (BioGRID) [PMID 32877691, 33961781]; DHX30 (BioGRID) [PMID 32877691]; DLGAP5 (BioGRID) [PMID 30021884]; DLST (IntAct/BioGRID) [PMID 29128334].
MRPL12 interacts with DNAJA3 (BioGRID) [PMID 33957083]; DNAJC15 (BioGRID) [PMID 33957083]; DNAJC19 (BioGRID) [PMID 33957083]; DOT1L (BioGRID) [PMID 35850772]; DYRK2 (IntAct) [PMID 32707033]; ECI2 (BioGRID) [PMID 33961781]; EFCAB2 (IntAct/BioGRID) [PMID 32296183]; EFEMP2 (IntAct/BioGRID) [PMID 32296183]; EFTUD2 (BioGRID) [PMID 28515276]; EIF5B (IntAct/BioGRID) [PMID 27173435]; EPPK1 (BioGRID) [PMID 22939629]; ESR1 (IntAct/BioGRID) [PMID 31527615]; EXD2 (BioGRID) [PMID 32877691]; EXOC3L2 (IntAct/BioGRID) [PMID 32296183]; EZR (IntAct/BioGRID) [PMID 28514442, 33961781]; FASTKD2 (IntAct/BioGRID) [PMID 28514442, 32877691, 33961781]; FASTKD3 (BioGRID) [PMID 32877691]; FASTKD5 (BioGRID) [PMID 32877691]; FBLN1 (IntAct/BioGRID) [PMID 32296183]; FOXP2 (IntAct/BioGRID) [PMID 28514442, 33961781]; FOXP4 (IntAct/BioGRID) [PMID 28514442, 33961781]; FZR1 (BioGRID) [PMID 33306668]; GADD45GIP1 (IntAct/BioGRID) [PMID 22939629, 28514442, 32737313, 33961781]; GATB (IntAct/BioGRID) [PMID 28514442, 33961781]; GATD3 (BioGRID) [PMID 32877691].
MRPL12 interacts with GFM1 (IntAct/BioGRID) [PMID 28514442, 32737313, 32877691]; GFM2 (IntAct/BioGRID) [PMID 28514442, 32877691, 33961781]; GIGYF2 (IntAct/BioGRID) [PMID 28514442, 33961781]; GPI (IntAct/BioGRID) [PMID 27173435]; GRSF1 (BioGRID) [PMID 29395067, 32877691]; GTPBP6 (IntAct/BioGRID) [PMID 28514442, 33961781]; GTPBP8 (IntAct/BioGRID) [PMID 28514442, 33961781]; H3C1 (IntAct/BioGRID) [PMID 29568061]; H3C10 (IntAct/BioGRID) [PMID 29568061]; H3C11 (IntAct/BioGRID) [PMID 29568061]; H3C12 (IntAct/BioGRID) [PMID 29568061]; H3C2 (IntAct/BioGRID) [PMID 29568061]; H3C3 (IntAct/BioGRID) [PMID 29568061]; H3C4 (IntAct/BioGRID) [PMID 29568061]; H3C6 (IntAct/BioGRID) [PMID 29568061]; H3C7 (IntAct/BioGRID) [PMID 29568061]; H3C8 (IntAct/BioGRID) [PMID 29568061]; HARS2 (IntAct/BioGRID) [PMID 28514442, 33961781]; HDAC2 (BioGRID) [PMID 35271311]; HERC2 (BioGRID) [PMID 33961781]; HEXIM1 (BioGRID) [PMID 29845934]; HINT2 (BioGRID) [PMID 32877691]; HNRNPD (BioGRID) [PMID 22939629]; HSCB (BioGRID) [PMID 33957083]; HSPA1A (BioGRID) [PMID 32687490].
MRPL12 interacts with HSPA1B (BioGRID) [PMID 32687490]; HSPA7 (BioGRID) [PMID 32687490]; HSPD1 (IntAct/BioGRID) [PMID 29568061]; IDH2 (IntAct/BioGRID) [PMID 27173435]; IKBKE (IntAct) [PMID 17353931]; ILF3 (BioGRID) [PMID 22939629]; ITFG1 (BioGRID) [PMID 25437307]; KIF14 (BioGRID) [PMID 31586073]; KLF15 (IntAct/BioGRID) [PMID 35140242]; KLF16 (IntAct/BioGRID) [PMID 35140242]; KRTAP10-1 (BioGRID) [PMID 32296183]; LARP7 (BioGRID) [PMID 26725010, 29845934]; LIN28A (IntAct) [PMID 34816099]; LONP1 (BioGRID) [PMID 32877691]; LRPPRC (BioGRID) [PMID 32877691]; LSM14A (BioGRID) [PMID 35271311]; MALSU1 (IntAct/BioGRID) [PMID 28514442, 33961781]; MAP7D1 (BioGRID) [PMID 33961781]; MAPRE3 (IntAct/BioGRID) [PMID 32296183]; MAST1 (IntAct/BioGRID) [PMID 32707033]; MCU (BioGRID) [PMID 32877691]; MCUB (IntAct/BioGRID) [PMID 28514442, 32877691, 33961781]; MCUR1 (BioGRID) [PMID 32877691]; MDH2 (BioGRID) [PMID 32877691]; MEN1 (BioGRID) [PMID 35850772].
MRPL12 interacts with MEPCE (BioGRID) [PMID 29845934]; METTL15 (BioGRID) [PMID 32877691]; METTL17 (BioGRID) [PMID 32877691]; MGST3 (IntAct) [PMID 29568061]; MLLT1 (BioGRID) [PMID 25921070]; MORF4L1 (IntAct/BioGRID) [PMID 32296183]; MORF4L2 (IntAct/BioGRID) [PMID 32296183]; MRM1 (IntAct/BioGRID) [PMID 28514442, 29568061, 33961781]; MRM2 (IntAct/BioGRID) [PMID 28514442]; MRPL1 (IntAct/BioGRID) [PMID 22939629, 26496610, 33961781]; MRPL10 (IntAct/DIP/BioGRID) [PMID 22003127, 22939629, 28514442, 32737313, 33961781]; MRPL11 (IntAct/BioGRID) [PMID 22939629, 32737313, 32877691, 33961781]; MRPL13 (IntAct/BioGRID) [PMID 28514442, 32737313, 33961781]; MRPL14 (IntAct/BioGRID) [PMID 32737313, 33961781]; MRPL15 (IntAct/BioGRID) [PMID 22939629, 28514442, 32737313, 33961781]; MRPL16 (IntAct/BioGRID) [PMID 28514442, 32737313, 33961781]; MRPL17 (IntAct/BioGRID) [PMID 28514442, 32737313, 33961781]; MRPL18 (BioGRID) [PMID 33961781]; MRPL19 (IntAct/BioGRID) [PMID 28514442, 32737313, 33961781]; MRPL2 (IntAct/BioGRID) [PMID 32737313, 33961781]; MRPL20 (IntAct/BioGRID) [PMID 28514442, 32737313, 33961781]; MRPL21 (IntAct/BioGRID) [PMID 32737313, 33961781]; MRPL22 (IntAct/BioGRID) [PMID 28514442, 33961781]; MRPL23 (IntAct/BioGRID) [PMID 22939629, 32737313, 33961781]; MRPL24 (IntAct/BioGRID) [PMID 32737313, 33961781].
MRPL12 interacts with MRPL27 (IntAct/BioGRID) [PMID 28514442, 32737313, 33961781]; MRPL28 (IntAct/BioGRID) [PMID 28514442, 32737313, 33961781]; MRPL3 (IntAct/BioGRID) [PMID 20186120, 22939629, 28514442, 32737313, 33961781]; MRPL30 (IntAct/BioGRID) [PMID 28514442, 32737313, 33961781]; MRPL32 (IntAct/BioGRID) [PMID 28514442, 32737313, 33961781]; MRPL33 (IntAct/BioGRID) [PMID 28514442, 32737313, 33961781]; MRPL34 (IntAct/BioGRID) [PMID 32737313, 33961781]; MRPL35 (IntAct/BioGRID) [PMID 28514442, 32737313, 33961781]; MRPL36 (IntAct) [PMID 32737313]; MRPL37 (IntAct/DIP/BioGRID) [PMID 22003127, 22939629, 32737313, 33961781]; MRPL38 (IntAct/BioGRID) [PMID 28514442, 32737313, 33961781]; MRPL39 (IntAct/BioGRID) [PMID 28514442, 32737313, 33961781]; MRPL4 (IntAct/BioGRID) [PMID 28514442, 32737313, 33961781]; MRPL40 (IntAct/BioGRID) [PMID 28514442, 32737313, 33961781]; MRPL41 (IntAct/BioGRID) [PMID 22939629, 28514442, 32737313, 33961781]; MRPL42 (IntAct/BioGRID) [PMID 22939629, 28514442, 32737313, 33961781]; MRPL43 (IntAct/BioGRID) [PMID 32737313, 33961781]; MRPL44 (IntAct/BioGRID) [PMID 28514442, 32737313, 33961781]; MRPL45 (IntAct/DIP/BioGRID) [PMID 22003127, 28514442, 32737313, 33961781]; MRPL46 (IntAct/BioGRID) [PMID 32737313, 33961781]; MRPL47 (IntAct/BioGRID) [PMID 26186194, 28514442, 32737313, 33961781]; MRPL48 (IntAct/BioGRID) [PMID 28514442, 32737313, 33961781]; MRPL49 (IntAct/BioGRID) [PMID 28514442, 32737313, 33961781]; MRPL50 (IntAct/BioGRID) [PMID 26496610, 28514442, 32737313, 33961781]; MRPL51 (IntAct/BioGRID) [PMID 28514442, 32737313, 33961781].
MRPL12 interacts with MRPL52 (IntAct/BioGRID) [PMID 22939629, 28514442, 33961781]; MRPL53 (IntAct/BioGRID) [PMID 28514442, 32737313, 33961781]; MRPL54 (IntAct/BioGRID) [PMID 32737313, 33961781]; MRPL55 (IntAct/BioGRID) [PMID 28514442, 32737313, 33961781]; MRPL57 (IntAct/BioGRID) [PMID 28514442, 32737313, 33961781]; MRPL58 (IntAct/BioGRID) [PMID 20186120, 22939629, 23892058, 28514442, 32737313, 32877691 and 1 more]; MRPL9 (IntAct/BioGRID) [PMID 22939629, 26496610, 32737313, 33961781]; MRPS10 (IntAct/DIP) [PMID 22003127, 32737313]; MRPS11 (IntAct) [PMID 32737313]; MRPS12 (IntAct/BioGRID) [PMID 32737313, 32877691]; MRPS14 (IntAct) [PMID 32737313]; MRPS15 (IntAct) [PMID 32737313]; MRPS16 (IntAct) [PMID 32737313]; MRPS17 (IntAct) [PMID 32737313]; MRPS18A (IntAct/BioGRID) [PMID 32737313, 33961781]; MRPS18B (IntAct/DIP) [PMID 22003127, 32737313]; MRPS18C (IntAct) [PMID 32737313]; MRPS2 (IntAct) [PMID 32737313]; MRPS21 (IntAct) [PMID 32737313]; MRPS22 (IntAct) [PMID 32737313]; MRPS23 (IntAct) [PMID 32737313]; MRPS24 (IntAct) [PMID 32737313]; MRPS25 (IntAct) [PMID 32737313]; MRPS26 (IntAct/BioGRID) [PMID 20604745, 22939629, 32737313, 32877691]; MRPS27 (IntAct/DIP/BioGRID) [PMID 20186120, 22003127, 32737313].
MRPL12 interacts with MRPS28 (IntAct/BioGRID) [PMID 22939629, 32737313]; MRPS30 (IntAct/BioGRID) [PMID 26186194, 28514442, 32737313, 33961781]; MRPS31 (IntAct) [PMID 32737313]; MRPS33 (IntAct) [PMID 32737313]; MRPS34 (IntAct) [PMID 32737313]; MRPS35 (IntAct) [PMID 32737313]; MRPS5 (IntAct) [PMID 32737313]; MRPS6 (IntAct) [PMID 32737313]; MRPS7 (IntAct) [PMID 32737313]; MRPS9 (IntAct/BioGRID) [PMID 22939629, 32737313]; MRRF (BioGRID) [PMID 32877691]; MSI1 (BioGRID) [PMID 33961781]; MSN (IntAct/BioGRID) [PMID 28514442]; MTERF2 (IntAct/BioGRID) [PMID 28514442, 33961781]; MTERF3 (BioGRID) [PMID 32877691, 33961781]; MTERF4 (IntAct/BioGRID) [PMID 28514442, 33961781]; MTFMT (BioGRID) [PMID 32877691]; MTFR1L (IntAct/BioGRID) [PMID 28514442, 33961781]; MTG1 (IntAct/BioGRID) [PMID 28514442, 33961781]; MTG2 (IntAct/BioGRID) [PMID 28514442, 32877691, 33961781]; MTIF2 (IntAct/BioGRID) [PMID 28514442, 32877691, 33961781]; MTIF3 (BioGRID) [PMID 32877691]; MTNAP1 (BioGRID) [PMID 32877691]; MTRES1 (BioGRID) [PMID 32877691]; MTRF1 (BioGRID) [PMID 32877691].
MRPL12 interacts with MTRF1L (BioGRID) [PMID 32877691]; MTRFR (BioGRID) [PMID 32877691]; MYC (BioGRID) [PMID 35013218]; MYCN (BioGRID) [PMID 35013218]; NAA40 (BioGRID) [PMID 33916271]; NBL1 (IntAct/BioGRID) [PMID 32296183]; NEURL4 (BioGRID) [PMID 33961781]; NFX1 (BioGRID) [PMID 31059266]; NGRN (BioGRID) [PMID 32877691]; NIPSNAP3A (IntAct/BioGRID) [PMID 28514442]; NIT2 (BioGRID) [PMID 22939629]; NME6 (IntAct/BioGRID) [PMID 28514442]; NOA1 (IntAct) [PMID 19103604]; NPM1 (BioGRID) [PMID 23402259]; NR3C1 (BioGRID) [PMID 31182584]; NTAQ1 (IntAct/BioGRID) [PMID 32296183]; NTM (IntAct/BioGRID) [PMID 32296183]; OLIG1 (IntAct/BioGRID) [PMID 21988832]; OR13C5 (IntAct/BioGRID) [PMID 30021884]; OS9 (BioGRID) [PMID 33961781]; OTC (BioGRID) [PMID 32877691]; OXA1L (BioGRID) [PMID 33961781]; OXNAD1 (IntAct/BioGRID) [PMID 28514442]; PA2G4 (IntAct/BioGRID) [PMID 27173435]; PDHA1 (BioGRID) [PMID 34079125].
MRPL12 interacts with PDIA3 (IntAct/BioGRID) [PMID 27173435]; PDK1 (IntAct/BioGRID) [PMID 29568061]; PHB1 (BioGRID) [PMID 27025967]; PITRM1 (BioGRID) [PMID 22939629]; PLEKHA4 (BioGRID) [PMID 31091453]; PMPCA (BioGRID) [PMID 32877691]; PMPCB (BioGRID) [PMID 32877691]; PNPT1 (IntAct/BioGRID) [PMID 28514442, 33961781]; POLR1D (BioGRID) [PMID 21988832]; POLRMT (IntAct/DIP/BioGRID) [PMID 22003127, 28514442, 33961781]; PPP1R16A (IntAct/BioGRID) [PMID 32296183]; PPP2R2B (IntAct) [PMID 19156129]; PPP6R2 (BioGRID) [PMID 33961781]; PPP6R3 (BioGRID) [PMID 33961781]; PRC1 (BioGRID) [PMID 31586073]; PREPL (BioGRID) [PMID 33961781]; PRKCI (IntAct/BioGRID) [PMID 31980649]; PRKCZ (IntAct/BioGRID) [PMID 29491746, 31980649]; PRKN (BioGRID) [PMID 24244333]; PRORP (IntAct/BioGRID) [PMID 28514442]; PTCD3 (IntAct) [PMID 32737313]; PTPMT1 (IntAct/BioGRID) [PMID 28514442, 33961781]; PUS1 (IntAct/BioGRID) [PMID 28514442, 33961781]; PXN (IntAct/BioGRID) [PMID 31980649]; RAB11FIP5 (IntAct/BioGRID) [PMID 28514442, 33961781].
MRPL12 interacts with RARA (BioGRID) [PMID 23402259]; RARG (IntAct/BioGRID) [PMID 21988832]; RBM3 (BioGRID) [PMID 22939629, 26472337]; RC3H1 (BioGRID) [PMID 30209976]; RC3H2 (BioGRID) [PMID 30209976]; RDX (IntAct/BioGRID) [PMID 28514442, 33961781]; RELA (IntAct) [PMID 14743216]; RHOG (BioGRID) [PMID 31871319]; RMND1 (BioGRID) [PMID 32877691]; RNASET2 (BioGRID) [PMID 22939629]; RPL11 (BioGRID) [PMID 22939629]; RPL12 (BioGRID) [PMID 22939629]; RPL14 (BioGRID) [PMID 22939629]; RPL18 (BioGRID) [PMID 22939629]; RPL19 (BioGRID) [PMID 22939629]; RPL23 (BioGRID) [PMID 22939629]; RPL26L1 (BioGRID) [PMID 33961781]; RPL7A (BioGRID) [PMID 22939629]; RPLP2 (BioGRID) [PMID 22939629]; RPS2 (BioGRID) [PMID 22939629]; RPS8 (BioGRID) [PMID 33961781]; RPUSD3 (BioGRID) [PMID 32877691]; RPUSD4 (IntAct/BioGRID) [PMID 28514442, 32877691, 33961781]; SAT1 (IntAct/BioGRID) [PMID 32296183]; SCNN1G (IntAct/BioGRID) [PMID 30021884].
MRPL12 interacts with SDR39U1 (IntAct/BioGRID) [PMID 28514442, 33961781]; SEL1L (BioGRID) [PMID 33961781]; SEPTIN1 (IntAct/BioGRID) [PMID 32296183]; SEPTIN10 (IntAct/BioGRID) [PMID 28514442, 33961781]; SEPTIN11 (IntAct/BioGRID) [PMID 28514442, 33961781]; SEPTIN2 (IntAct/BioGRID) [PMID 28514442, 33961781]; SEPTIN3 (IntAct/BioGRID) [PMID 28514442, 33961781]; SEPTIN5 (IntAct/BioGRID) [PMID 28514442, 33961781]; SEPTIN6 (IntAct/BioGRID) [PMID 28514442, 33961781]; SEPTIN7 (IntAct/BioGRID) [PMID 28514442, 33961781]; SEPTIN8 (IntAct/BioGRID) [PMID 28514442, 33961781]; SEPTIN9 (IntAct/BioGRID) [PMID 28514442, 33961781]; SGK3 (IntAct/BioGRID) [PMID 32707033]; SH3KBP1 (IntAct/BioGRID) [PMID 28514442, 33961781]; SHROOM2 (IntAct/BioGRID) [PMID 30021884]; SLC25A10 (BioGRID) [PMID 28514442, 33961781]; SLIRP (BioGRID) [PMID 32877691]; SMARCB1 (IntAct) [PMID 30108113]; SND1 (IntAct/BioGRID) [PMID 27173435]; SNRPB2 (IntAct/BioGRID) [PMID 27173435]; SOAT1 (IntAct/BioGRID) [PMID 29128334]; SOD1 (IntAct/BioGRID) [PMID 29128334]; SOX2 (IntAct/BioGRID) [PMID 23667531]; SRRM2 (BioGRID) [PMID 16159877]; SS18L2 (IntAct) [PMID 35016035].
MRPL12 interacts with SSBP1 (BioGRID) [PMID 32877691]; SUCLA2 (BioGRID) [PMID 22939629]; SUCLG2 (BioGRID) [PMID 22939629]; SURF1 (BioGRID) [PMID 32877691]; TACO1 (BioGRID) [PMID 32877691]; TARDBP (BioGRID) [PMID 20020773]; TAX1BP1 (BioGRID) [PMID 33545068]; TBK1 (BioGRID) [PMID 37506885]; TBRG4 (IntAct/BioGRID) [PMID 28514442, 32877691, 33961781]; TEFM (BioGRID) [PMID 32877691]; TFAM (BioGRID) [PMID 32877691]; TFB1M (IntAct/BioGRID) [PMID 28514442, 33961781]; TFB2M (DIP) [PMID 22003127]; TGOLN2 (IntAct/BioGRID) [PMID 29568061]; THOC1 (IntAct/BioGRID) [PMID 28514442, 33961781]; THOC2 (IntAct/BioGRID) [PMID 28514442, 33961781]; THOC5 (IntAct/BioGRID) [PMID 28514442, 33961781]; THOC7 (IntAct/BioGRID) [PMID 28514442, 33961781]; TMEM51 (IntAct/HPRD) [PMID 16169070]; TMEM70 (BioGRID) [PMID 32877691]; TMEM9 (BioGRID) [PMID 22939629]; TNIP2 (BioGRID) [PMID 27609421]; TRAP1 (IntAct/BioGRID) [PMID 27173435, 34079125]; TRIM59 (IntAct/BioGRID) [PMID 32296183]; TRMT2B (IntAct/BioGRID) [PMID 28514442, 33961781].
MRPL12 interacts with TRMT61B (IntAct/BioGRID) [PMID 29568061]; TRUB2 (BioGRID) [PMID 32877691]; TSFM (IntAct/BioGRID) [PMID 28514442, 32877691, 33961781]; TUFM (BioGRID) [PMID 32877691]; TXNDC9 (IntAct/BioGRID) [PMID 32296183]; UBE2N (IntAct/BioGRID) [PMID 27173435]; UFL1 (BioGRID) [PMID 32807901]; UFM1 (BioGRID) [PMID 22939629]; VAV1 (IntAct/BioGRID) [PMID 31980649]; VDAC1 (IntAct/BioGRID) [PMID 29128334]; VWA8 (BioGRID) [PMID 32877691]; XRCC1 (BioGRID) [PMID 22939629]; YARS2 (IntAct/BioGRID) [PMID 28514442, 33961781]; YBX1 (IntAct/BioGRID) [PMID 22118625, 33961781]; YBX3 (BioGRID) [PMID 33961781]; ZC3H18 (BioGRID) [PMID 29298432]; ZFP36L2 (BioGRID) [PMID 29449217]; ZNF76 (IntAct/BioGRID) [PMID 32296183]; ZRANB1 (BioGRID) [PMID 35944360].
MRPL12 is in a complex with DAP3 (CORUM) [PMID 14681386]; GADD45GIP1 (IntAct) [PMID 14681455, 25838379, 26789594, 27023846]; KGD4 (CORUM) [PMID 14681386]; LACTB (CORUM) [PMID 14681386]; MRPL1 (IntAct/CORUM) [PMID 14681386, 14681455, 25838379, 26789594, 27023846]; MRPL10 (IntAct/CORUM) [PMID 14681386, 14681455, 25838379, 26789594, 27023846]; MRPL11 (IntAct/CORUM) [PMID 14681386, 14681455, 25838379, 26789594, 27023846]; MRPL13 (IntAct/CORUM) [PMID 14681386, 14681455, 25838379, 26789594, 27023846]; MRPL14 (IntAct/CORUM) [PMID 14681386, 14681455, 25838379, 26789594, 27023846]; MRPL15 (IntAct/CORUM) [PMID 14681386, 14681455, 25838379, 26789594, 27023846]; MRPL16 (IntAct/CORUM) [PMID 14681386, 14681455, 25838379, 26789594, 27023846]; MRPL17 (IntAct/CORUM) [PMID 14681386, 14681455, 25838379, 26789594, 27023846]; MRPL18 (IntAct/CORUM) [PMID 14681386, 14681455, 25838379, 26789594, 27023846]; MRPL19 (IntAct/CORUM) [PMID 14681386, 14681455, 25838379, 26789594, 27023846]; MRPL2 (IntAct/CORUM) [PMID 14681386, 14681455, 25838379, 26789594, 27023846]; MRPL20 (IntAct/CORUM) [PMID 14681386, 14681455, 25838379, 26789594, 27023846]; MRPL21 (IntAct/CORUM) [PMID 14681386, 14681455, 25838379, 26789594, 27023846]; MRPL22 (IntAct/CORUM) [PMID 14681386, 14681455, 25838379, 26789594, 27023846]; MRPL23 (IntAct/CORUM) [PMID 14681386, 14681455, 25838379, 26789594, 27023846]; MRPL24 (IntAct/CORUM) [PMID 14681386, 14681455, 25838379, 26789594, 27023846]; MRPL27 (IntAct/CORUM) [PMID 14681386, 14681455, 25838379, 26789594, 27023846]; MRPL28 (IntAct/CORUM) [PMID 14681386, 14681455, 25838379, 26789594, 27023846]; MRPL3 (IntAct/CORUM) [PMID 14681386, 14681455, 25838379, 26789594, 27023846]; MRPL30 (IntAct/CORUM) [PMID 14681386, 14681455, 25838379, 26789594, 27023846]; MRPL32 (IntAct/CORUM) [PMID 14681386, 14681455, 25838379, 26789594, 27023846].
MRPL12 is in a complex with MRPL33 (IntAct/CORUM) [PMID 14681386, 14681455, 25838379, 26789594, 27023846]; MRPL34 (IntAct/CORUM) [PMID 14681386, 14681455, 25838379, 26789594, 27023846]; MRPL35 (IntAct/CORUM) [PMID 14681386, 14681455, 25838379, 26789594, 27023846]; MRPL36 (IntAct/CORUM) [PMID 14681386, 14681455, 25838379, 26789594, 27023846]; MRPL37 (IntAct/CORUM) [PMID 14681386, 14681455, 25838379, 26789594, 27023846]; MRPL38 (IntAct/CORUM) [PMID 14681386, 14681455, 25838379, 26789594, 27023846]; MRPL39 (IntAct/CORUM) [PMID 14681386, 14681455, 25838379, 26789594, 27023846]; MRPL4 (IntAct/CORUM) [PMID 14681386, 14681455, 25838379, 26789594, 27023846]; MRPL40 (IntAct/CORUM) [PMID 14681386, 14681455, 25838379, 26789594, 27023846]; MRPL41 (IntAct/CORUM) [PMID 14681386, 14681455, 25838379, 26789594, 27023846]; MRPL42 (IntAct/CORUM) [PMID 14681386, 14681455, 25838379, 26789594, 27023846]; MRPL43 (IntAct/CORUM) [PMID 14681386, 14681455, 25838379, 26789594, 27023846]; MRPL44 (IntAct/CORUM) [PMID 14681386, 14681455, 25838379, 26789594, 27023846]; MRPL45 (IntAct/CORUM) [PMID 14681386, 14681455, 25838379, 26789594, 27023846]; MRPL46 (IntAct/CORUM) [PMID 14681386, 14681455, 25838379, 26789594, 27023846]; MRPL47 (IntAct/CORUM) [PMID 14681386, 14681455, 25838379, 26789594, 27023846]; MRPL48 (IntAct/CORUM) [PMID 14681386, 14681455, 25838379, 26789594, 27023846]; MRPL49 (IntAct/CORUM) [PMID 14681386, 14681455, 25838379, 26789594, 27023846]; MRPL50 (IntAct/CORUM) [PMID 14681386, 14681455, 25838379, 26789594, 27023846]; MRPL51 (IntAct/CORUM) [PMID 14681386, 14681455, 25838379, 26789594, 27023846]; MRPL52 (IntAct/CORUM) [PMID 14681386, 14681455, 25838379, 26789594, 27023846]; MRPL53 (IntAct/CORUM) [PMID 14681386, 14681455, 25838379, 26789594, 27023846]; MRPL54 (IntAct/CORUM) [PMID 14681386, 14681455, 25838379, 26789594, 27023846]; MRPL55 (IntAct/CORUM) [PMID 14681386, 14681455, 25838379, 26789594, 27023846]; MRPL57 (IntAct) [PMID 14681455, 25838379, 26789594, 27023846].
MRPL12 is in a complex with MRPL58 (IntAct) [PMID 14681455, 25838379, 26789594, 27023846]; MRPL9 (IntAct/CORUM) [PMID 14681386, 14681455, 25838379, 26789594, 27023846]; MRPS10 (CORUM) [PMID 14681386]; MRPS11 (CORUM) [PMID 14681386]; MRPS12 (CORUM) [PMID 14681386]; MRPS14 (CORUM) [PMID 14681386]; MRPS15 (CORUM) [PMID 14681386]; MRPS16 (CORUM) [PMID 14681386]; MRPS17 (CORUM) [PMID 14681386]; MRPS18A (IntAct/CORUM) [PMID 14681386, 14681455, 25838379, 26789594, 27023846]; MRPS18B (CORUM) [PMID 14681386]; MRPS18C (CORUM) [PMID 14681386]; MRPS2 (CORUM) [PMID 14681386]; MRPS21 (CORUM) [PMID 14681386]; MRPS22 (CORUM) [PMID 14681386]; MRPS23 (CORUM) [PMID 14681386]; MRPS24 (CORUM) [PMID 14681386]; MRPS25 (CORUM) [PMID 14681386]; MRPS26 (CORUM) [PMID 14681386]; MRPS27 (CORUM) [PMID 14681386]; MRPS28 (CORUM) [PMID 14681386]; MRPS30 (IntAct/CORUM) [PMID 14681386, 14681455, 25838379, 26789594, 27023846]; MRPS31 (CORUM) [PMID 14681386]; MRPS33 (CORUM) [PMID 14681386]; MRPS34 (CORUM) [PMID 14681386].
MRPL12 is in a complex with MRPS35 (CORUM) [PMID 14681386]; MRPS5 (CORUM) [PMID 14681386]; MRPS6 (CORUM) [PMID 14681386]; MRPS7 (CORUM) [PMID 14681386]; MRPS9 (CORUM) [PMID 14681386].